Organism: Homo sapiens
Source: Gene Ontology annotations
Aspect: molecular function
Evidence codes: IDA direct assay

Genes annotated directly (1):
- DCPH1 (damage control phosphatase 1): enables, IDA PMID:25732820

Further genes annotated to more specific terms (5):
- ICMT
- LCMT1
- PCMT1
- PCMTD1
- PCMTD2

GO term: protein carboxyl O-methyltransferase activity
Catalysis of the transfer of a methyl group to a carboxyl group on a protein.
Identifier: GO:0051998
Synonyms: protein carboxyl methyltransferase activity
Parent terms: is a protein methyltransferase activity; is a carboxyl-O-methyltransferase activity
Child terms with annotated genes: protein C-terminal carboxyl O-methyltransferase activity (2); protein-L-isoaspartate (D-aspartate) O-methyltransferase activity (3)
